Organism: Drosophila melanogaster
Source: Gene Ontology annotations
Aspect: biological process
Evidence codes: IMP mutant phenotype; ISS sequence or structural similarity

Genes annotated directly (2):
- Zfrp8 (Zinc finger protein RP-8): involved in, IMP PMID:26807849
- mle (maleless): involved in, ISS

Further genes annotated to more specific terms (12):
- me31B (maternal expression at 31B)
- orb2 (orb2)
- Pink1 (PTEN-induced putative kinase 1)
- orb (oo18 RNA-binding protein)
- lark (lark)
- Exd2 (Exonuclease 3'-5' domain-containing 2)
- CNBP (CCHC-type zinc finger nucleic acid binding protein)
- CG12384 (uncharacterized protein)
- pths (porthos)
- larp (La related protein)
- spoon (spoonbill)
- aub (aubergine)

GO term: regulation of cytoplasmic translation
Any process that modulates the frequency, rate or extent of cytoplasmic translation.
Identifier: GO:2000765
Parent terms: is a regulation of translation
Regulates: regulates cytoplasmic translation
Child terms with annotated genes: regulation of cytoplasmic translational initiation (3); negative regulation of cytoplasmic translation (6); positive regulation of cytoplasmic translation (5)
